ERCC3 (ERCC excision repair 3, TFIIH core complex helicase subunit) (part 2 of 2)
Homo sapiens, TFLink, small- and large-scale evidence

Targets, continued:
TXLNG, IPO4, CCL2, RDH10, UQCRB, YOD1, PRDM1, ERVK3-1, TALDO1, CALM2, DOCK8, TTC3, GTF3C3, HS2ST1, HOXB3, ADD3, BTN1A1, H2AC14, FHL3, RPS25, SSR2, C1D, JRK, TLE2, TRIQK,
CCDC102B, KRTAP2-4, IL31RA, TTC5, TLR6, COXFA4L3, VWA8, SAXO2, PER3, SESN2, SMIM22, NCK1, RPL7, YBX3, TMEM200A, CASP9, CUL4A, SYNCRIP, ANKRD18B, HORMAD1, MARCHF9, IGHMBP2, PLCB1, QSOX1, SPTB,
CWF19L2, KRT15, DENND6A, ENTPD6, ZNF45, PSMB5, PPP1CA, C7, PGAP3, TBL1XR1, DDX11, EMP1, POFUT2, DIXDC1, SMUG1, DHX36, UBXN6, NUDT1, ALDH1L1, WDR45B, XBP1, RNF41, SLC25A40, SETBP1, GEMIN4,
ECT2, TBX15, TRIM46, FBXO16, COX7A2L, NCOA2, SEC24B, CCT6B, ZNF227, TIMP1, PIKFYVE, ACAP2, FRRS1L, NAGPA, SLF2, SLC35A4, TSEN2, PIGV, U2AF2, DYNC2I1, ZCCHC3, CLNS1A, RUBCN, CDC20B, GNL3,
TTLL4, RAB14, GTPBP4, RNPEP, MCAM, SLC25A12, ATP5MC3, LYVE1, PSMA8, RUFY3, RPL17, CHRAC1, SLC18B1, ROBO2, KANSL1L, PON2, BSCL2, AP2M1, CDK13, GLRX3, LRP10, ATF6, TRIM5, ARIH2, ZNF638,
NEK9, PATL2, HMGB2, RPAP2, OLFML2B, PSMB6, CHRM1, GSTM2, RPS15, CPNE4, PRKD3, WARS2, ARHGAP27, ZNF691, UBR4, MAGEA12, ARHGAP44, KRTAP15-1, CCDC13, KALRN, NKD1, TUBA4A, PCM1, RACK1, MTX3,
SMIM8, FARS2, HRH4, IGLV3-32, PMS1, ZMPSTE24, FAM218A, RPL12, SERPINE1, ARHGEF7, GTPBP10, UNC80, PTBP1, CCDC159, TMF1, YTHDC1, DHX57, FAM131B, MRPL3, MDM2, ANP32E, DIP2C, CCDC141, TMEM101, ZNF704,
C2CD3, FAM43A, MCOLN3, JAM3, PLEK2, DNAJC25, SRMS, FAM204A, ABHD10, YAE1, C1QTNF1, STX2, HSPA13, RHOB, CPLANE1, CWC27, ZNF232, SPARC, PDE4D, GRINA, FMN2, LRRC19, ARSK, PTGER4, UBXN8,
P4HA2, DBT, COPA, DVL2, DLGAP4, SLC22A15, BRCA1, SEC61A1, API5, UQCRH, IDH1, AFG1L, PDCL2, TERF1, ARSB, SNX14, GPANK1, RTEL1, CRYZ, PAPPA, NDUFAF6, ANKRD13D, USP13, ZFP37, SHC3,
NFIC, MYLK, METTL6, CNNM3, VIRMA, HM13, OPTN, ZNF787, ZDHHC20, ZNF587, SNAI2, FABP4, DERPC, FOSL1, CD209, SH2B1, CFAP97D1, PSMG2, WDR31, MEMO1, PSMG4, DNAJC28, ADAMTS12, USP47, ZNF707,
SEPTIN10, MRPL57, ERBIN, APLP2, TMEM248, METTL14, SECISBP2L, AKR1E2, IPO13, NXF1, DOHH, COX15, DNAH14, LZTR1, DCAF8, WDR36, HDLBP, GSAP, DENND4A, IL13, TAB1, MSRB2, PSMD2, PRMT3, TXNL4A,
ST6GALNAC6, MRPL9, PCDHGA5, WDR41, ATP6V1H, RNF227, ABCA13, ZFAND2B, TRIB1, RBL2, DNAJB4, RNF144B, PABIR3, PKP3, DDX19A, RBM15, RAB11FIP5, PDK1, CFAP157, SCAF11, KRT5, SENP5, AK9, LGALS1, XRCC5,
LRRC75A, ZNF235, HAX1, HECW2, ING3, SYT3, IFRD1, TMEM67, PDE6D, SPICE1, TAF5, FGF13, WDR25, FOS, POLR2F, PELI2, CDH3, DMAC2, PAFAH2, DDX5, CLRN1, LACTB2, YARS2, CUX1, SNX31,
CMKLR1, ATP10D, BIRC5, SAT1, GDF15, FBXO22, RBM26, RAD54L2, ADK, SUPT16H, RPS9, MAZ, HNRNPA3, GRM7, GFM2, IST1, TTPAL, NABP2, CHD1L, ASXL1, FBXW5, MORF4L1, FRMD4B, RPS27L, ACTR2,
ACSF3, RBM39, LRRC37B, RANBP9, UNC79, VPS13D, MT1X, EAF2, NDEL1, LYPD6B, S100A12, CCDC14, RINT1, RBBP4, KCNN2, RSF1, ARHGEF17, RBBP8, GGACT, TRGV8, WFS1, ST8SIA1, KLF4, COPS5, PPP1R12C,
TFRC, ADISSP, BAZ1A, CDYL2, PRDX1, LEPROT, RBM11, FUT3, RBM24, JCHAIN, LYSMD4, UBE2D3, IL15, MRPL18, ABCA4, ZCCHC17, TPTE, LYZL6, CCNC, TRIM63, OSR2, RPS29, LAIR2, GOLGB1, CDV3,
ERCC5, TUBB4B, RASSF7, EIF3E, FRMD3, COX16, KIF18B, UBR1, SOS2, ARHGAP28, LSM11, CHPF2, MVB12A, PCNX4, RDX, GPD2, GOLGA8B, ADGRB3, MBD6, ARPP21, EHD1, URM1, ROMO1, GALNT8, PCNX2,
RNF32, CHD2, INPP4B, SMARCAL1, SLIT2, BOD1, NUF2, FSD1L, LIMCH1, ADGRF5, FAM107B, ZNF532, DNAJC19, RWDD4, SIX5, PIBF1, COG6, OXLD1, ZNHIT3, AQP8, SH3YL1, DDX52, PAXBP1, FUS, PPME1,
USP39, SRD5A1, CCDC77, BLOC1S5-TXNDC5, RBCK1, NT5C1A, DNAAF4, NME1, DNAJC25-GNG10, IQCK, ATP2B2, ANKRD49, EDIL3, NREP, PPM1K, PPEF2, WDR48, FBXO47, TPP1, EXOSC3, C11orf71, SERPINH1, ATXN10, ZNF341, ZNF430,
CMTM6, STX1A, PCGF5, GCNT3, GTF2F2, REXO2, EP300, EBAG9, STEEP1, MKRN3, ABTB3, GAN, VKORC1L1, NKTR, TRIM4, DEPDC5, NUB1, MYO5A, LINC02898, PLAA, SP140, MYO3B, HOXD1, MCAT, TMEM52B,
TRIM35, STRAP, SDHD, PHF14, CDKN1B, ZBED8L, ZNF396, COG8, SLC39A9, FAM237A, GML, FREM1, POLE, KIAA1586, SPATA2, GCNT2, RIIAD1, BRAP, VPREB3, RAMP1, KRTAP4-11, NEK1, POLG2, FOXO1, PPP3CA,
PRR30, UGT2B7, ID3, ZNF705EP, SPOPL, SNRNP200, NUP155, CPSF3, CHD9, ZNF92, RPS11, PIGK, SEC23B, ALKBH3, RYR1, CCNJL, MAB21L3, MTSS1, APP, ALKBH5, SYAP1, LRRC1, PSME3, ZNF41, DRC11,
EXTL3, LRP2, GADD45B, TRIM16, ACSM4, NCAPD2, FBXL18, SKIDA1, CFAP52, TRIM65, AKAP3, GINS2, ANKRD6, EFCAB5, CEP63, PHYH, SYT4, EDARADD, TMBIM6, C2, SNX27, CCDC9, KIF3B, ZNF791, DENND3,
ORMDL1, THAP10, SSH3, PPP4C, PRR27, PRPF18, WDR81, STON1, SP7, MRPS27, PLK2, CEP295, GATAD1, GSDME, SEC31A, IMPDH2, SHARPIN, VRK3, CSTF2T, METTL2A, AIDA, WDR74, ERMP1, PTDSS2, ACSL3,
DNAH10, SLC16A13, RAP1B, RBMX, CLIP4, TMEM126B, BCL7B, FGGY, SMIM2, NSA2, FSAF1, CUTC, ITGA9, CLINT1, RIOK2, DDX23, KMT5B, ZNF587B, ARAP1, CPNE8, MLH3, ATP6AP2, TNS2, TLR4, INTU,
CDC25C, ZMAT3, MANBA, PLCB2, ABCC12, CTU1, PYROXD1, HNRNPAB, ZNF550, CRACD, FAM3B, DUSP6, BIRC2, MISFA, MMP24OS, EVC, CLNK, CALN1, CHMP1B, METTL2B, YWHAQ, DRC1, ADAM11, DDIT3, GOPC,
ZNF569, NMS, VAC14, ABCA3, DIAPH1, ADIPOR2, REC114, COQ9, COL1A2, TMEM230, ORC5, TXLNA, EML6, ALG1, POLA2, ARL4A, TUBGCP5, PAK1, C5, CCN1, SPATA13, WSB1, SIAH2, ZNF221, TM4SF1,
CCDC38, ZAR1L, PAFAH1B1, ACY3, MRPL15, ANKRD13C-DT, OAZ1, PTS, ARID1B, SH3KBP1, CA13, AGL, LOC730098, CD36, BBS10, MATR3, STAB1, GALNT12, SCAMP5, DUSP22, C1orf74, SEZ6L2, DDB2, CELF2, ENPEP,
ARID3A, FANCL, UBE2W, MCMDC2, KRT16, AMACR, DDX39A, SLC75A1, RRM2B, CLDN15, ZNF793, ADAMTS17, LRRCC1, STARD6, ZNF320, HBP1, CDK9, EEF1AKMT4-ECE2, RAD17, PSME3IP1, CCDC82, EIF3F, TTC9, RPL4, TRIM25,
UGT1A7, PI4K2B, MTMR4, HPS5, DHX15, HHIPL2, TMEM39A, KRABD1, RFWD3, MAGOHB, TMEM87B, SERPING1, NAV2, AHCYL1, UQCC2, GNG5, SLC24A5, TLE3, FITM2, ASB1, CCAR2, TMEM106B, LYZL4, SAR1B, VHL,
MED13L, TSC1, ISCA2, FAM162B, ZNF561, LSS, OGDH, ABCC10, COMMD3-BMI1, AP5M1, LRRN3, WHRN, PTAR1, ST3GAL5, SLC2A4, UGDH, RETREG2, IMPDH1, RPLP1, KIF21A, ALDH3A2, SH3BP4, SLC44A3, MUSK, PEX19,
GNG4, ADAT1, CHI3L1, ZBTB41, ITGA5, BAZ2A, DCUN1D4, CLASP1, ADSL, EFCAB13, LACTB, ARL6, COPS7B, KLRK1, HSPBAP1, VARS2, SAA4, DNAJC1, PRIM2, FAH, STXBP2, LVRN, ANAPC5, EPB42, SEC24D,
CTH, FNDC5, NOB1, DZANK1, PSCA, GPNMB, KLHL6, CNOT8, UPK1B, ZNF419, CRYZL1, TAMM41, KPTN, FMN1, NALCN, TRAF7, LARP1B, TMX3, CREG2, SPRTN, STAT3, TMEM258, DDX50, ACTBL2, FRY,
CARD8, RPS16, AMFR, NUCB2, NRBF2, HYOU1, ZNF669, CCNI, AHNAK2, HSD17B2, DDI2, MATCAP2, GGA2, SH3BGR, GPN2, POP5, NDUFC2-KCTD14, GPAM, GON4L, ZNF12, NDRG3, ARHGEF3, MTHFD2L, EIF3D, CD200,
IGF2BP2, TRBV6-2, TRIM27, SIGIRR, ZNF414, KAT6B, TLCD1, CHP1, MIS18BP1, SMC2, AOPEP, KIF25, ACACA, EOLA2, FBXO9, TAOK1, NSMCE1, TOR4A, GCLC, LRP1, RANGAP1, NDUFAF5, MICALL1, FAM177B, CAP1,
GAB2, KBTBD2, P3H1, ZNF222, RPL13A, ZNF518A, SETD5, HSPA1A, SPMIP2, TRAF6, COL4A1, DIRAS2, MRPL30, HEATR4, TNNT2, PDS5A, SLC37A1, FAM3D, RPL17-C18orf32, CACNB3, IGLV2-18, PML, NPC1, CHMP2B, LTA4H,
DUSP10, MCC, USP34, RNF44, DOCK7, NDUFB8, ZSCAN26, RARS1, SLC26A8, RBFOX2, ARHGAP21, TMEM128, NDFIP2, BCL10, DNTTIP2, TMEM71, SLC35E1, NIPSNAP3A, CHRNA5, SSBP1, CHST5, ALS2, CHCHD10, PRKCI, PPP1R21,
CELF3, CHTOP, UTP18, THRA, ZFAT, ZNF343, DUT, NAIF1, RPL15, SYT17, MFHAS1, PDCD2L, A4GNT, ARMC5, ZNF397, SLAIN2, ZGRF1, EPS8L3, TVP23A, CACNB4, H2BC5, PROKR1, WNK4, SULT6B1, NR2C2,
WASHC3, DEFB123, PARP8, PLAUR, TMEM63C, CREB1, CLIC5, EXT2, ZNF185, SRRT, SSRP1, FANCM, XRRA1, ASCC2, ZKSCAN1, CNN3, WDR77, CAPN7, CMC4, POLD4, HYCC2, SGPP1, BFSP2, MRPL48, UFM1,
SYN3, AKAP7, POGZ, HIPK1, BMF, WDR35, OSTC, MTR, RNF123, EEF2, RPL22, TRIM33, ETFBKMT, RAB8B, NAA80, PACSIN2, ASB3, NUMB, ATG14, PIAS1, RPL10, PXMP2, HUS1, IFITM3, ACKR1,
SGO1, INSL6, CHD6, MFAP3L, ACTB, BTF3, CYGB, ERAL1, PSMA2, FAM186B, HAUS3, CCL5, MRPS18C, APLF, GSTCD, SLC20A1, PARP2, TERB1, LSM5, NKAPL, RASSF4, NRXN1, BAALC, ALDH6A1, SOX9,
DDX18, SERP1, KIF1B, KBTBD3, UTP20, NMRAL1, DHTKD1, FAM111B, ADAMTS1, ELP2, WBP2, DOCK9, ASS1, APBA2, ASTE1, SPRYD3, TMEM253, VPS72, MAFF, PTP4A1, PTPN21, GRAMD1C, GGA3, ZMYM4, GEN1,
SPTLC2, VCPKMT, TREM1, TSEN15, RNF212, PXDN, IFNLR1, HDGFL3, MARF1, SLC39A6, MPP7, SPA17, DENND4B, CHD7, APOLD1, SLC2A2, ATP5MC2, PKP2, CIRBP, CTDNEP1, ACOX1, USO1, CYB5B, RAB7B, BCAT2,
HIKESHI, DCTN5, FUBP1, RND3, USP45, IFT122, KIAA0825, RAPGEF5, ARMCX2, MTF2, SLC35F3, HDDC3, MOSMO, LRRC57, VANGL1, HPS3, WDR47, HAUS6, NPR1, SCAF1, SRSF4, SMNDC1, SLC25A28, MYADM, ALDH1A2,
SEC62, PMAIP1, KCTD9, ARPC5L, DNAJC3, NPHS1, NR2F2, SRPK2, RAG2, EIF2D, KPNB1, GBP1, DCP1A, FASTKD5, BRCA2, RRAS, EXOSC9, RABEPK, TAF4B, OPA1, HASPIN, SLC25A14, TTLL7, EPC1, CPEB4,
PRICKLE1, RHOBTB3, APOL3, RSL24D1, ST8SIA6, MXRA8, DCLRE1C, TMCC3, LRRC41, DNAJB5, GRIN2A, ZNF740, TLCD2, RAB3IP, HSPB8, ATP6V1G2, ATRN, H2BC26, ZNF394, GUCA1A, TAF6, LZTFL1, CDH17, ST13, ZBTB6,
MAP7, CKS2, LYRM9, GAPDH, RBX1, KPNA7, GNPDA1, PPP2R2A, EHMT1, NSG2, SRPRB, CFTR, CKLF-CMTM1, PGLYRP3, NKAPD1, SLC2A14, ZNF609, PHKG2, SUDS3, OAS2, CYTIP, BECN1, MESP1, GOSR1, LAMTOR3,
LRRC49, SPPL3, AEN, PPP4R3A, C14orf93, CADPS, C5orf22, MBD2, DSP, TMSB15A, ZCCHC7, WDR7, TBC1D14, RSPH14, PSMB3, AGO1, HSD17B6, HNRNPA1, ARRDC3, BRF2, CLOCK, TRH, ATG12, ESRRG, PCNX1,
CYP1B1, HTT, BLZF1, SNX4, ACOX2, NSRP1, CUEDC1, SMARCA4, ADTRP, MOCOS, TCHH, GPR139, RAPGEF2, KPNA4, KRT7, EMC4, MAP3K7CL, NFE2L1, NOX3, MAP3K3, LAS1L, CD79B, SLC22A4, RERE, XPNPEP1,
DCTD, RARA, RASGRF2, ADGRA3, MYL5, ZBTB10, ZRANB2, SHROOM1, STK17B, GSK3A, TMEM117, GLP2R, CDKN3, PSMF1, RPL10A, HIBCH, KRR1, SQSTM1, ZSCAN32, SNAPC1, OTOG, HEXA, SBSN, TTLL12, ZNF692,
CFB, DIS3, TAFAZZIN, ESPL1, MECR, NLRP1, ZBTB38, ADD2, SLC37A3, EDN1, TMEM218, MTHFS, PCCB, ANKHD1-EIF4EBP3, FRA10AC1, TLK1, MRPL27, HACE1, ZNF280D, ARPIN, ANKRD17, ATP9B, NIN, IQCF3, ANGEL2,
DNAJA1, RAB18, ZNF846, SURF6, PBRM1, MTRES1, XPNPEP3, MOXD1, PLIN2, NAF1, DNHD1, SPAG6, PTPRH, DHX30, SNRNP40, PSEN1, POU6F2, CDKAL1, ELAVL2, NCOA5, NTN4, HBG2, VPS50, CARINH, MCHR1,
FTH1, CASZ1, MRPS16, MYEF2, INTS5, RABGAP1L, BCR, NRBP1, RNF2, PLPPR5, NUP188, SERPINA3, MFF, KICS2, BTBD10, CNIH3, RPS6KA2, PDE1C, ELMO3, UBLCP1, DEDD, CROT, PEX12, TTC23, EXOC2,
BRD9, MRPL40, RHBDD1, PRDM6, TRMT10C, TMCC1, ST6GALNAC1, BMP10, KIFBP, EML1, HYPK, SMC1A, ADAM28, UBTD1, GTPBP8, IQGAP1, ZNF19, NBDY, USP31, MAST4, CCNL1, RSRC1, HDAC7, WBP4, TRIM29,
PRICKLE2, SH3TC2, SLC35F5, MED18, CFAP20, TRAJ38, TMEM135, NEK4, IL33R, VEZF1, CCDC7, PBDC1, UTP15, MBD4, MMP14, STXBP3, SFPQ, DRC9, JADE2, SPAG17, BMS1, ADAMTSL4, DPYSL2, FERMT1, DNAJC6,
PITRM1, ENOSF1, TEX14, SHMT1, ANKEF1, RUFY1, MYL4, KLHL27, ERP29, CAV1, CCDC121, GMEB2, ADPRS, KIF2A, FLT1, NFASC, LDLR, SUGCT, FAM91A1, RAF1, LGR4, PFDN1, SUZ12, USP46, SERTAD3,
ZNF629, EXOC6, TASOR, C5orf34, NDUFAF1, DCLK1, RTN4, CCDC125, FAABTP, SDHAF2, DSCC1, MAN2C1, TP53BP1, ALDH5A1, OR4K1, NEDD4L, JMJD4, NEO1, HES1, CNTLN, MIB1, CNOT6L, E2F5, CENPO, ITGB5,
KDM3A, CP, TSFM, ELAVL1, NEK2, NMNAT1, STRADB, CHRNA7, HPS4, HBS1L, HMGXB3, NFIA, ARHGAP17, ATP2C1, VWCE, ARPC1A, CCL20, ESYT1, PRPF19, THYN1, SPOP, GAD1, ATRX, RPS3A, HABP4,
ANKRD53, PRR5L, FSIP1, MATN1, AGAP1, MEGF10, H2BC3, GVQW3, SETDB1, NSMCE2, ZSCAN23, KCNG1, PHC3, PUM1, NR2E3, ATP6V1D, ZFAND6, RPL21, ZNF557, RIMOC1, SMARCC1, NOP10, ISLR2, WWC2, FETUB,
TRIM68, RHOT1, TRGJP2, CFI, PPM1A, CDH2, CELF1, EFL1, ATP6V0A1, DOCK10, LCLAT1, BEND6, ZNF286A, BRIX1, PPHLN1, DOP1A, TCEAL8, RWDD2B, ST7, OR1J4, ENPP3, IGF2R, RTN3, MRPS30, EPM2AIP1,
ATN1, RTN1, MAP1LC3B, HIF1A, YAP1, MMP1, OFD1, TSLIG2, STC2, INO80D, HPGD, RTF2, C17orf67, MKS1, SRFBP1, RPS10-NUDT3, DNMT3A, SNRPB, EFR3A, POLI, HDAC9, NRIP3, MARK3, PHACTR1, TEAD1,
MBD1, ADAM18, GATB, AGBL5, MDM4, SKA3, LHFPL6, C9orf153, PIGB, SPIN1, NEK8, SALL2, LRP2BP, NDUFS4, SPRING, C19orf44, RNF34, BAHD1, VGLL4, NKAP, MOCS2, YJU2, TNFRSF10B, RB1CC1, APCDD1L,
TXNDC15, CHORDC1, BCKDHB, RNF130, C11orf98, S100PBP, WNT5B, PTCD3, TYW1B, MBIP, PASD1, CHSY1, STK24, RAI14, FARP2, FTL, TUBA1C, MYBPC1, MCOLN2, ITGB1BP1, ING1, HMGB1, GNPDA2, PROK1, LTBP1,
BAIAP2, DYNC2I2, N4BP3, SMOX, TRBV6-5, ARL6IP1, EIF2AK4, UBTF, GALNT10, AP2B1, RPL26L1, ACAD9, DIAPH3, LYRM4, SMC6, DNAJC11, SLC25A26, ABCD4, ATG5, FOXJ3, PIK3CB, SEPTIN3, BBS12, LETM2, SAMD13,
CPVL, HLA-DMA, ILF3, GPC5, ATAD2, PPP1R42, SLC6A6, RPLP0, RNF146, LIMS1, ABCC4, SENP1, BCAS3, MIGA1, TASOR2, TRBV7-1, GNB1, ME2, NKAIN1, ERMAP, BCL2L14, DAPK3, RTL9, BACH1, ORC1,
FOSB, LIX1L, SNTA1, COPS2, WNK1, BMERB1, ZCCHC2, SLC25A21, KCNJ15, CYTH1, SLX4IP, RSPH3, PIAS3, RTTN, UFC1, HHAT, IBTK, SCG5, MRPL21, CNPPD1, HSPA2, SMG6, IFT70A, MED15, LENG8,
ACAT2, RPS4Y1, CFAP300, SPMIP8, RBMS3, SCFD1, MYO1F, NFE2L3, TMEM65, ARID1A, SPEN, APPL1, MIDEAS, PARK7, PHAX, NSUN4, SNX13, CCT8, LDAH, MTIF3, SMYD3, STARD7, SCAI, PPP1CC, DENND2C,
USP30, HBE1, PTPMT1, CDCA7, MED23, YEATS2, TSLP, ZNF80, SLC17A8, PI4K2A, IFRD2, ARHGEF1, ACP3, AGPAT3, SNX11, HDAC11, CIROP, BCL2L13, DNAH7, VPS11, HPSE2, SLC9C1, AMD1, DPY19L1, MCL1,
IFI6, BTBD2, SAA2-SAA4, GUCY2D, RRP36, RRS1, FAF1, ZNF493, THOC5, H2BC14, FLNA, POLR3E, SFXN4, ZNF706, SH3RF2, SMG1, PPIB, ABHD13, TFCP2, ECHDC1, MOB1A, ZSCAN12, POLDIP3, LBR, CERS6,
RPH3A, HHATL, MCUR1, FBXO34, INSR, AP4E1, DNAI1, RIN3, VPS35, MRPL51, RUFY2, THOC2, NTAN1, HELLS, CYBC1, PCIF1, CREBBP, SORBS3, CCZ1, CSTPP1, IL1RAP, ZMYND11, GTF2A1, PNPLA8, CGN,
ADAMTS19, TRIP11, MCF2L2, TPRKB, XPO5, PTPRK, INTS2, RBM23, CCZ1B, GAK, STRADA, LAMB4, VPS8, CDIP1, H2BC4, TMEM115, KRIT1, LILRA5, CCAR1, DARS1, KIF26B, CDH13, ZNF644, FAM228B, ASTN1,
CD24, ST7L, FAM149B1, TMEM167A, PKDREJ, SP100, TGFBI, PLG, GCSAM, C17orf75, METTL5, CCN2, MEI1, AK2, AHCY, GRB2, STK11IP, NFYB, UTP14A, CSTF1, PDIA3, C11orf65, TP53INP1, TAF13, EPCAM,
RPN1, BCAT1, RIMS1, CREG1, CTTNBP2, TPCN2, GANC, UBQLN1, WDR11, SOCS7, LDAF1, EFNB1, TSPAN1, TGOLN2, ZNF195, DLGAP5, TSC22D2, IK, TMEM74B, GDAP1, REEP3, FEM1B, STARD4, SMIM30, NDUFS2,
NBN, MAP2K5, PIH1D2, PEG10, MAPK13, ARL6IP5, ACVR1B, TOMM20, ACKR2, PINK1, ACO2, ZFYVE19, GOT2, MACF1, CDNF, GCFC2, SULT1C2, DCAF4, PATZ1, DONSON, NOTCH2NLA, EZR, AASDHPPT, MRFAP1L1, FAM174A,
PISD, SERINC4, HSD17B11, ZNF260, PEX3, FCAMR, DHX32, TOMM6, AQP4, GSTO1, VAMP4, BCL2, SUN3, SF3B1, TBC1D8, TIAM2, FIGN, ZC3H12C, GABRA2, ATP13A1, FUT7, LRRC71, GCC2, FEM1A, KLHDC1,
OR2G3, TLL2, RBBP9, ADGRG5, C1orf105, EPS8, ODAD3, PPP1R1C, ZNF696, XRCC4, PNLIPRP1, NDUFB4, CMC1, ELAPOR2, DYNC1LI2, AKIRIN1, XPO1, LEMD2, FDPS, B2M, OTUD4, YIPF3, H2BC9, VPS41, MRS2,
DNAJC21, ZNF391, TLR1, GFI1B, SYF2, ABTB2, CAD, RPL11, SRSF3, MTAP, SLC22A23, ATG16L1, AKAP10, UBOX5, CRAMP1, CCDC170, SLIRP, MRPS25, PCGF3, MYBBP1A, RPUSD3, CDS2, FMR1, USP48, GLMN,
DCC, SLCO2B1, NEURL2, PNISR, FMNL2, FHL2, REEP1, SCLY, ADSS2, UBP1, SIL1, NQO1, DIS3L2, KIF3C, CTSV, RPS18, PAK1IP1, ATP5PO, RWDD2A, DPY30, VEZT, SUMF2, TSLIG1, HMGN1, TPT1,
FAM181A, TAX1BP1, VCL, PIR, TTN, SEMA3A, SPCS3, SLC5A9, RFX8, REPIN1, PMPCB, MEGF9, CSRP3, B3GNT5, PKIB, ZPBP, TRPM7, PGAM1, LEF1, ZNF121, ARAP2, CSRNP2, CCDC198, LUC7L3, MTHFD1,
ACADM, CORO7-PAM16, UBC, STUM, CREBZF, AACS, MMP20, AP3S2, NETO2, OSGIN2, SLC41A2, KLHL4, FBN2, LDHB, PYURF, IKBKE, TMEM43, LUZP1, RPL37A, F5, FAM162A, MANBAL, ELMOD2, KLHDC10, TLE4,
NIPBL, FYTTD1, BPTF, VRK1, SGPL1, TBC1D19, PIGBOS1, CFAP69, MECOM, OLFML3, CA2, MRPS15, ARHGAP24, HSPA1B, NDUFA11, KPNA1, CPM, ALG11, CCNT1, PFDN4, DLG5, OGA, TCF4, MAT2A, ACOX3,
NGLY1, COMMD3, TAPBPL, UMPS, NOXA1, MEF2B, NUP35, SYNJ2BP, SUCLA2, RPS17, JUND, CEP57L1, SEMA3C, TMC2, ATAD5, KIF5B, TTC32, BICRAL, TATDN1, DNM3, FOXH1, NR2C1, EHHADH, C6orf120, PIANP,
ALG14, NSMCE3, GLRX2, ARHGEF12, SANBR, CA8, DUSP4, SOSTDC1, PTPRM, RNF20, EIF2AK1, CCND1, GTF2H1, ABCF3, SLC36A4, ASH1L, DNPEP, SHC2, BIRC3, ARHGAP33, SSR3, NUDCD3, METTL15, SFI1, RNH1,
RPS6, ANKRD13C, TXLNB, CERS3, REV1, TMEM126A, GK, RMND1, DTL, UBL5, OTUD7B, EFCAB7, WDR53, NDUFV2, PAOX, LPCAT2, GNPAT, SLC35B4, DALRD3, ACP1, RANGRF, FCHSD2, SSU72, TTI2, DDOST,
RASGEF1C, RSPRY1, TBC1D31, PLEKHA2, COPS9, NR2F1, APAF1, GALNT14, SLC14A1, LIG3, DSE, CDC23, MAP4K3, MBD5, SNRPE, GIN1, RIF1, NRM, RAB27B, MCMBP, TNC, MRPS7, DNAJC13, IER2, APOO,
EPAS1, LOXHD1, SMAP1, ESCO2, NDUFB5, PCLAF, ZNF189, TUT7, LIN7C, KLF15, BRPF1, SLC12A6, SRSF10, ZFP1, TMEM179B, MRPL50, ORAI2, FBXO46, YKT6, SLC17A5, COX7A2, SMARCD2, TAF9, MAN1A1, PPP1R3E,
ADGRF4, NPM2, PAPLN, HSPA14, KDM7A, HOXD8, EIF3G, CCL15, THEM4, TSLIG3B, EMC1, SGK1, TRIO, RGS9, TRAF2, ZMYM5, SLC7A7, IL6, STPG4, CXCL3, PEAK1, C14orf119, RPL36A, IL6ST, IFNAR2,
PICALM, SMAD1, MYCBP, NTM, PPP1R15A, CNOT2, MLH1, PDE10A, MBNL3, RELA, LMO4, HENMT1, UTP25, EDEM1, FHIP2A, TRMT5, RAD51AP1, MRPS24, RNF113B, GLIPR1, GPATCH11, ZWILCH, EHBP1, ZFR, RPL32,
ACTR10, EFCAB6, SHOC2, PRR3, RMDN3, CDYL, BKGD, RGS5, LZIC, ATXN1L, CCL3, ZNF354B, C7orf25, PDP1, AMPD3, USP53, AGTPBP1, TMTC2, RNF7, CFAP161, SYTL1, TOM1L2, SLFN14, SLC33A1, IFNGR1,
TBP, MAGI2, IRF7, COA1, ANKRD31, ACAT1, ITGAE, SNX29, CEP20, METTL18, RNF149, IRS1, ANXA4, SETD6, CEND1, EME1, KRTCAP2, CCDC59, MPHOSPH10, KLRC1, CD58, HOPX, SPINK13, LAP3, FAM53C,
SRRM1, ALG8, TRAFD1, LTK, ZNF280C, MMS22L, CALR3, SLC39A1, RTEL1-TNFRSF6B, AGRN, GLYR1, YIPF6, MYO5B, SPAG5, ZNF484, RUNX1T1, ECRG4, TTC39B, RBFA, PABPC4, NCALD, RPS21, TANGO6, MAP3K6, FOXP1,
MTCP1, PHC1, MON2, VTA1, WNT5A, MRPL33, USP54, SHPRH, C22orf31, TRPC7, ZSCAN5A, SELENOK, IDH3B, IKBKB, ULK1, ZDHHC2, ADAM9, INTS6L, TOGARAM2, CCDC90B, RSU1, CTIF, MRPL35, ANKRD50, RPS27,
DYNC2H1, MYCBP2, TBC1D9B, NSUN2, RBM6, HOMER1, KRT20, PMFBP1, RASA1, H2AC25, TRGJP1, SLC30A4, APELA, SLC35D1, SOX5, TIPARP, SEZ6, ARL5A, EIF4G3, MCM3AP, SIRT3, XPO6, ZNF300, KIF11, SFR1,
MRPL13, TBC1D30, SLC12A2, GRIN3B, TSG101, MRM2, POLR3A, TMEM161B, ERGIC2, THEM6, PLEKHH2, SAMM50, NDUFAF7, APC2, HSD11B1, ANAPC15, CRLS1, TAC3, SLC13A3, ANKRD27, CD46, LEPR, FAM186A, POLR1D, FZD1,
C12orf60, MFSD11, LEO1, PLCD1, KIF18A, UXT, TTC7B, HSPA9, LSAMP, UBE2Z, NDUFAF3, HNRNPLL, FAM117B, ANKRD34A, PFKM, CEP120, BIRC6, DTNA, ZC3H12D, OXSM, MTG2, POLR1F, NUP205, RHOF, TXNL1,
CCDC144NL, GDF7, TFEB, SAMD4B, SIN3A, ARID2, KCNA7, CNDP2, NOP53, THNSL2, POLR2A, PKD1L1, MINDY3, C12orf57, MXI1, GUSB, CALD1, ATL2, DDX24, L3MBTL3, MRPS18B, CD22, AFDN, MAML2, SPAG9,
BABAM1, IRS2, TJP3, PAK5, CZIB, VMP1, ACADL, TDP1, POLR1C, SKA1, GLIS1, ENO1, DNAJB2, PDCD10, NR3C1, CNTN2, CCDC85A, PCOLCE2, ARF4, DST, NCSTN, SUPT5H, SSTR3, DCAKD, RFLNA,
APOBEC3D, DDX21, NECAB3, TMTC4, RCC1, CDKL1, ZNF33A, GLRX, NEDD4, LRR1, OOSP4B, PPWD1, ATP10B, GHR, BRF1, AP3S1, MARCKSL1, EXOSC10, AGGF1, SEC24C, AAR2, FYN, ABAT, CGRRF1, ALG10,
RBM12, ANTXR2, POMP, ABCB9, CLUL1, SAFB, YY1, NCOA6, ALPK2, JSRP1, KRABD2, SMURF2, MTHFD1L, LAMA1, CSNK1G3, EFCAB3, GNAI1, TJP1, PSPC1, BCAR1, ELAVL4, NAT10, PPP2R5E, MRRF, PPIH,
RPSA, PPP1R26, LRPPRC, CC2D2A, DSTN, ILF2, TMEM116, POLD3, OGFOD1, HNRNPDL, CCDC158, C8orf48, NUDC, FSTL1, EXOG, ZSCAN25, HCLS1, LONP2, CYP2J2, METAP2, KRT14, STX6, GNL3L, RFPL3S, OLFM3,
PLEKHG1, UNC45A, PHLPP2, ZNF112, ZNF674, GLYCTK, NFAT5, ABT1, NBAS, KARS1, MRPL55, FGF18, RPS4X, HECW1, CUL5, SLC38A6, RAB23, WTAP, FGD5, PRDX3, OSBPL1A, PDZD11, NSUN7, CSNK2A2, NKIRAS1,
PDSS1, ANGEL1, MCU, COQ2, CARF, NUS1, DDX59, RTL8A, ALG3, CEP128, HACD3, SLC27A5, RALGPS1, RBM17, APEX2, EPHA10, TGIF1, CSKMT, UBB, RBM25, MROH8, TMEM45A, AGPAT1, CDIN1, EIF3M,
POLR2C, RPL5, GPN1, ZBTB7C, ALDH9A1, USP3, DEPDC1, POLN, PRDM10, CCDC6, MICAL1, VWA7, TRMT6, CPSF6, NDUFAF2, STK33, CCDC15, TMEM62, MCTP1, CEP15, CDK11A, CD226, CXCL16, H2BC15, TPRG1,
YARS1, SLC4A7, UTP6, FPR1, HMGN5, UXS1, MYOM1, MPZL2, LGALS9, FCF1, GRAMD1B, HMGCL, NRXN2, PIK3AP1, NR1H3, FERMT2, SYNE2, PIK3R3, ZNF521, CDCA2, PHLDA1, PIP5K1A, ABHD1, CCDC47, ST3GAL6,
DCAF16, PYGL, RHEB, SLC35D2, HNRNPH1, C1orf115, KIF6, DENND10, DPY19L3, KCNJ9, TTLL5, EGLN3, LAIR1, TENT4A, DNAJC27, LRRC8B, UBAC2, TENT2, MCM9, EIF5, VPS29, AURKA, SLC24A1, ZNFX1, ATXN2,
RPL7A, OR13C8, MRPS21, MED20, RAG1, MRPS28, TRIM41, P3H2, CRYBG3, NME2, DDX46, LNP1, NRDE2, UHRF2, STARD10, FAF2, CARMIL1, SYNE1, WEE1, PEX1, MYO10, COASY, DRC4, KDM4B, HMGCR,
DLG2, CHAC2, CPAP, FGD4, PPIG, SOD2, PPFIBP2, CNOT6, MED6, CFAP68, HNRNPL, UTP4, ABCB7, FAM234B, OAT, CLASP2, RPS13, ARMC8, PTPN22, ASF1A, DCBLD2, RHOJ, DCN, RPL35, NDUFC1,
DGCR8, RRM1, LHPP, RBM27, A2ML1, RALY, CTBP1, ZNF333, PURB, XXYLT1, RNF183, NEDD9, MIA3, C1GALT1C1, RAB7A, NT5C3A, TDRD12, SPNS1, IMPACT, PLEKHG5, AZIN1, TMEM63A, MDN1, WDR70, CETN3,
NDUFA10, BRWD3, AMBRA1, SAR1A, GFOD2, LINS1, ZNF705A, POLR3C, POU2F2, GTF2I, CACNB1, ADGRF2P, AADACL4, ZFPM2, CHURC1, ROCK1, CUL2, NRDC, ZNF395, ZNF570, PRNP, NFKBIL1, CBFA2T2, ELP5, PRPSAP2,
RARB, SKP1, BTBD3, PGBD3, NOPCHAP1, ASDURF, GTF3C1, TOP6BL, NPTN, CTSB, TNKS, RPAIN, MYO9B, COQ3, RBM4, BANF1, TFAP2A, SAP30L, ARHGEF9, GAS7, TBCA, KLRG1, PLPP6, MRPL22, TFG,
JRKL, MASTL, PYDC2, LRRC34, SNRPD1, CAB39, EEIG2, ADCY6, POLR3D, MGA, PGAP1, MAU2, ACTL8, EIF2S1, DHRS7B, CFAP410, NAA35, CREM, ROCK2, ADAT2, CRACR2A, EPC2, AQR, ZNF592, PEX26,
TUFT1, CASP10, CHMP7, H1-2, TRBV7-6, CDK11B, NME6, MKNK1, SNX25, DBNL, ATXN1, STX16, TRMT44, HINT1, TRAJ35, EPHB6, KRTAP4-8, ZNF770, RPS8, TFB1M, PTGER1, DLG4, GPBP1L1, RHEX, ORC2,
NCOR1, ADGRB2, S100A11, BPGM, POLR2J2, NUP88, ZNF329, RPL19, POLR1H, BACH2, CDC26, HAUS2, ACOT13, DSG1, DAB1, RNMT, RPS20, SLC38A9, PPTC7, BTNL9, TLK2, SUN1, FMNL3, DHODH, TRMT11,
WDTC1, LRRK1, ART4, CRLF3, AICDA, BYSL, GNB4, TRAPPC10, QPCT, FLYWCH1, BROX, VEGFC, TMED10, LAMC1, PGLYRP1, SVIL, SMARCE1, TGFBR3, SPATA7, TRDMT1, KAT2B, MLF1, ZC3H7A, PRM2, TMSB15B,
NAMPT, LRRIQ3, ABCC11, TTLL1, INTS1, CASR, CCNL2
